PD243308
Homo sapiens, Probes & Drugs

Targets (25):
- AURKA (aurora kinase A): biochemical pActivity 4.4
- AURKB (aurora kinase B): biochemical pActivity 4.4
- BTK (Bruton tyrosine kinase): biochemical pActivity 4.72
- CCNE1 (cyclin E1): biochemical pActivity 4.3
- CDK2 (cyclin dependent kinase 2): biochemical pActivity 4.3
- CDK5 (cyclin dependent kinase 5): biochemical pActivity 4.3
- CDK5R1 (cyclin dependent kinase 5 regulatory subunit 1): biochemical pActivity 4.3
- CSNK1A1 (casein kinase 1 alpha 1): biochemical pActivity 4.3
- CSNK2A1 (casein kinase 2 alpha 1): biochemical pActivity 4.3
- CSNK2A2 (casein kinase 2 alpha 2): biochemical pActivity 4.59
- FLT3 (fms related receptor tyrosine kinase 3): biochemical pActivity 5.0
- FLT4 (fms related receptor tyrosine kinase 4): biochemical pActivity 5.0
- GSK3B (glycogen synthase kinase 3 beta): biochemical pActivity 5.29
- IGF1R (insulin like growth factor 1 receptor): biochemical pActivity 4.75
- IKBKE (inhibitor of nuclear factor kappa B kinase subunit epsilon): biochemical pActivity 4.3
- IRAK4 (interleukin 1 receptor associated kinase 4): biochemical pActivity 4.73
- JAK1 (Janus kinase 1): biochemical pActivity 4.3
- JAK2 (Janus kinase 2): biochemical pActivity 4.75
- JAK3 (Janus kinase 3): biochemical pActivity 4.62
- KCNA5 (potassium voltage-gated channel subfamily A member 5): cellular pActivity 7.16
- MAP3K8 (mitogen-activated protein kinase kinase kinase 8): biochemical pActivity 4.92
- PIM1 (Pim-1 proto-oncogene, serine/threonine kinase): biochemical pActivity 4.47
- PLK1 (polo like kinase 1): biochemical pActivity 4.3
- SRC (SRC proto-oncogene, non-receptor tyrosine kinase): biochemical pActivity 7.3
- TYK2 (tyrosine kinase 2): biochemical pActivity 4.3
